Set: differentiationspecific
Species: Homo sapiens
Database: Harmonizome dataset GeneRIF Biological Term Annotations
Set type: biological term
Association: gene-biological term associations from literature-supported statements describing functions of genes
Measurement: association by literature curation

Genes (10):
- AWAT1 (acyl-CoA wax alcohol acyltransferase 1)
- AWAT2 (acyl-CoA wax alcohol acyltransferase 2)
- E2F7 (E2F transcription factor 7)
- GATA1 (GATA binding protein 1)
- GSTP1 (glutathione S-transferase pi 1)
- MYC (MYC proto-oncogene, bHLH transcription factor)
- RB1 (RB transcriptional corepressor 1)
- SP1 (Sp1 transcription factor)
- SRGN (serglycin)
- TGM1 (transglutaminase 1)
